GO term: apical ectoplasmic specialization
Species: Mus musculus
Database: Gene Ontology annotations
Description: Testis-specific junction between mature spermatids and Sertoli cells at the luminal end of the Sertoli cell.
Identifier: GO:0061831
Synonyms: apical ES
Parent terms: is a cell-cell junction
Aspect: cellular component
Evidence codes: IDA direct assay; IEA electronic annotation; ISO sequence orthology

Genes annotated directly (5):
- Atp2a2 (ATPase, Ca++ transporting, cardiac muscle, slow twitch 2): located in, ISO
- Actr3 (ARP3 actin-related protein 3): located in, ISO; IEA
- Gsn (gelsolin): located in, ISO
- Asb17 (ankyrin repeat and SOCS box-containing 17): is active in, IDA (part of seminiferous tubule epithelium) PMID:35070814
- Espn (espin): is active in, IDA (part of seminiferous tubule epithelium) PMID:35070814
